pyridoxal phosphate binding
Escherichia coli K-12, Gene Ontology annotations

Binding to pyridoxal 5' phosphate, 3-hydroxy-5-(hydroxymethyl)-2-methyl4-pyridine carboxaldehyde 5' phosphate, the biologically active form of vitamin B6.

Identifier: GO:0030170
Parent terms: is a anion binding; is a vitamin B6 binding
Aspect: molecular function
Evidence codes: IBA biological aspect of ancestor; IDA direct assay; IEA electronic annotation; IMP mutant phenotype

Genes annotated directly (46):
- adiA (arginine decarboxylase, degradative): enables, IDA PMID:4204273; IBA
- alaA (glutamate--pyruvate aminotransferase AlaA): enables, IDA PMID:25014014; IEA
- alr (alanine racemase 1): enables, IDA PMID:18434499; IBA; IEA
- argD (N-acetylornithine aminotransferase/N-succinyldiaminopimelate aminotransferase): enables, IDA PMID:10074354; IEA
- arnB (UDP-4-amino-4-deoxy-L-arabinose aminotransferase): enables, IDA PMID:12704196; IBA
- aspC (aspartate aminotransferase): enables, IDA PMID:352693; IEA; IBA
- bioA (adenosylmethionine-8-amino-7-oxononanoate aminotransferase): enables, IDA PMID:10452893; IDA PMID:1092681; IEA
- bioF (8-amino-7-oxononanoate synthase): enables, IDA PMID:10642176; IEA
- csdA (cysteine sulfinate desulfinase): enables, IDA PMID:9278392; IEA
- cysK (cysteine synthase A): enables, IDA PMID:8663055
- cysM (cysteine synthase B): enables, IDA PMID:15952768; IDA PMID:8663055
- dadX (alanine racemase 2): enables, IBA; IEA
- dcyD (D-cysteine desulfhydrase): enables, IDA PMID:3908101
- dsdA (D-serine ammonia-lyase): enables, IDA PMID:5327100; IDA PMID:5327101; IMP PMID:789365; IEA
- gabT (4-aminobutyrate aminotransferase GabT): enables, IDA PMID:15323550; IEA; IBA
- glgP (glycogen phosphorylase): enables, IDA PMID:4878695; IEA
- glyA (serine hydroxymethyltransferase): enables, IDA PMID:17341210; IEA; IBA
- hemL (glutamate-1-semialdehyde 2,1-aminomutase): enables, IDA PMID:2045363; IEA; IBA
- ilvA (threonine deaminase): enables, IDA PMID:2005118; IDA PMID:5321308; IEA
- iscS (cysteine desulfurase IscS): enables, IDA PMID:10600118; IEA
- kbl (2-amino-3-ketobutyrate CoA ligase): enables, IDA PMID:11318637; IDA PMID:3117785; IEA
- ltaE (low-specificity L-threonine aldolase): enables, IDA PMID:9692922
- lysA (diaminopimelate decarboxylase): enables, IDA PMID:11856852; IEA
- malP (maltodextrin phosphorylase): enables, IDA PMID:367781; IEA
- malY (negative regulator of MalT activity/cystathionine beta-lyase): enables, IDA PMID:10698925; IMP PMID:7665481; IEA
- metB (O-succinylhomoserine(thiol)-lyase/O-succinylhomoserine lyase): enables, IDA PMID:2405903; IEA; IBA
- metC (cystathionine beta-lyase/L-cysteine desulfhydrase/alanine racemase): enables, IDA PMID:7049234; IDA PMID:8831789; IEA
- pabC (aminodeoxychorismate lyase): enables, IDA PMID:1644759; IEA
- patA (putrescine aminotransferase): enables, IDA PMID:25423189; IEA
- pdxH (pyridoxine/pyridoxamine 5'-phosphate oxidase): enables, IDA PMID:34019876
- pdxK (pyridoxine/pyridoxal/pyridoxamine kinase): enables, IDA PMID:22848564
- puuE (4-aminobutyrate aminotransferase PuuE): enables, IDA PMID:20639325; IEA; IBA
- selA (selenocysteine synthase): enables, IDA PMID:2007584
- serC (phosphoserine/phosphohydroxythreonine aminotransferase): enables, IDA PMID:8706854; IBA; IEA
- speA (biosynthetic arginine decarboxylase): enables, IDA PMID:4571773
- speC (constitutive ornithine decarboxylase): enables, IDA PMID:15587; IBA; IEA
- speF (inducible ornithine decarboxylase): enables, IDA PMID:240388; IBA; IEA
- sufS (L-cysteine desulfurase): enables, IDA PMID:10329673; IEA
- tdcB (catabolic threonine dehydratase): enables, IDA PMID:6751404; IEA
- tnaA (tryptophanase): enables, IDA PMID:4573978
- trpB (tryptophan synthase subunit beta): enables, IDA PMID:350880
- tyrB (tyrosine aminotransferase): enables, IDA PMID:352693; IEA; IBA
- wecE (dTDP-4-dehydro-6-deoxy-D-glucose transaminase): enables, IDA PMID:15271350; IBA; IEA
- ybdL (methionine transaminase): enables, IDA PMID:15280032; IEA
- ygeX (2,3-diaminopropionate ammonia-lyase): enables, IDA PMID:12596860; IEA
- yggS (PLP homeostasis protein): enables, IDA PMID:24097949; IDA PMID:26872910; IEA; IBA

Genes annotated directly: enables, IEA (12):
- ydcR (fused putative DNA-binding transcriptional regulator/putative aminotransferase YdcR)
- yiiM (6-hydroxyaminopurine reductase)
- yhfS (putative aminotransferase YhfS)
- astC (succinylornithine transaminase)
- alaC (glutamate--pyruvate aminotransferase AlaC)
- avtA (valine--pyruvate aminotransferase)
- yjiR (fused putative DNA-binding transcriptional regulator/putative aminotransferase YjiR)
- ycbX (6-N-hydroxylaminopurine resistance protein)
- thrC (threonine synthase)
- gadA (glutamate decarboxylase A)
- gadB (glutamate decarboxylase B)
- hisC (histidinol-phosphate aminotransferase)
